Phenotype: abnormal platelet dense granule morphology
Species: Mus musculus
Database: Mouse Genome Informatics, Mammalian Phenotype annotations of single-gene genotypes
Description: any structural anomaly of the electron-dense bodies occurring in blood platelets that store and secrete adenosine nucleotides and serotonin
Identifier: MP:0004721
Synonyms: abnormal platelet delta granule morphology; abnormal platelet delta-granule morphology; abnormal platelet dense body morphology; abnormal thrombocyte dense granule morphology
Parent terms: is a abnormal platelet morphology; is a abnormal intracellular organelle morphology
Child terms with annotated genes: abnormal platelet dense granule number (14); abnormal platelet serotonin level (16); abnormal platelet calcium level (5); abnormal platelet ATP level (10); abnormal platelet ADP level (7)

Genes whose perturbation gives this phenotype (6):
- Rab27a (RAB27A, member RAS oncogene family): Rab27a<ash>/Rab27a<ash> PMID:12070017
- Wdr1 (WD repeat domain 1): Wdr1<rede>/Wdr1<rede> PMID:17515402
- Ap3b1 (adaptor-related protein complex 3, beta 1 subunit): Ap3b1<pe>/Ap3b1<pe> PMID:10381507
- Bloc1s5 (biogenesis of lysosomal organelles complex-1, subunit 5, muted): Bloc1s5<mu>/Bloc1s5<mu> PMID:1912584
- Hps4 (HPS4, biogenesis of lysosomal organelles complex 3 subunit 2): Hps4<le>/Hps4<le> PMID:6696991
- Ap3d1 (adaptor-related protein complex 3, delta 1 subunit): Ap3d1<mh>/Ap3d1<mh> PMID:1912584

Further genes annotated to more specific terms (19):
Bloc1s4, Bloc1s6, Dock7, Dtnbp1, Fcer1g, Hps1, Hps3, Hps5, Kxd1, Lyst, Mpig6b, Orai1, Pik3cg, Ptgs2, Rab27b, Rabggta, Slc35d3, Slc7a11, Tmem163
